telomere organization (GO:0032200)
Saccharomyces cerevisiae, YeastEnrichr library GO Biological Process 2018

Set type: genes annotated to a Gene Ontology biological process

Genes (41):
- BRE2 (Bre2p)
- BUD32 (serine/threonine protein kinase BUD32)
- CDC13 (telomere-binding protein CDC13)
- CGI121 (Cgi121p)
- DEF1 (DNA damage-responsive RNA polymerase-degradation factor DEF1)
- DNA2 (bifunctional ATP-dependent DNA helicase/ssDNA endodeoxyribonuclease DNA2)
- ECO1 (Eco1p)
- ELG1 (Elg1p)
- EST1 (Est1p)
- EXO1 (Rad2 family nuclease EXO1)
- GBP2 (single-stranded telomeric DNA-binding/mRNA-binding protein)
- GON7 (chromatin DNA-binding EKC/KEOPS complex subunit GON7)
- HEK2 (Hek2p)
- HSC82 (Hsp90 family chaperone HSC82)
- IES3 (Ies3p)
- KAE1 (tRNA N6-adenosine threonylcarbamoyltransferase)
- MEC1 (protein kinase MEC1)
- MRC1 (chromatin-modulating protein MRC1)
- MRE11 (MRX complex nuclease subunit)
- PBP2 (telomere maintenance protein PBP2)
- PIF1 (DNA helicase PIF1)
- RAD50 (MRX complex DNA-binding subunit)
- RAP1 (DNA-binding transcription factor RAP1)
- RFA1 (replication factor A subunit protein RFA1)
- RIF1 (DNA-binding protein RIF1)
- SAE2 (ssDNA endodeoxyribonuclease SAE2)
- SET1 (histone methyltransferase SET1)
- SGS1 (ATP-dependent DNA helicase SGS1)
- SLX5 (SUMO-targeted ubiquitin ligase complex subunit SLX5)
- SLX8 (SUMO-targeted ubiquitin ligase complex subunit SLX8)
- STM1 (Stm1p)
- SUA5 (threonylcarbamoyladenylate synthase)
- SWD1 (COMPASS subunit protein SWD1)
- SWD2 (WD-repeat containing protein SWD2)
- SWD3 (Swd3p)
- TEL1 (DNA-binding protein kinase TEL1)
- TEL2 (Tel2p)
- THP2 (Thp2p)
- XRS2 (Xrs2p)
- YKU70 (ATP-dependent DNA helicase YKU70)
- YKU80 (ATP-dependent DNA helicase YKU80)
